Organism: Dictyostelium discoideum
Source: Gene Ontology annotations
Aspect: biological process
Evidence codes: IDA direct assay; IEA electronic annotation; IMP mutant phenotype; TAS traceable author statement

Genes annotated directly (14):
- arcA: involved in, TAS PMID:15726806
- arcB: involved in, TAS PMID:15726806
- arcC: involved in, TAS PMID:15726806
- arcD: involved in, TAS PMID:15726806
- arcE: involved in, TAS PMID:15726806
- arpC: involved in, TAS PMID:15726806
- DDB_G0292878 (hypothetical protein): involved in, IMP PMID:21606208
- forA: involved in, IDA PMID:26415699; IEA
- forH: involved in, IDA PMID:15908944; IEA
- ponA: involved in, IDA PMID:2307703; IDA PMID:8432731
- proA (profilin I): acts upstream of or within, TAS PMID:15726806 | involved in, IEA
- proB (profilin II): acts upstream of or within, TAS PMID:15726806 | involved in, IEA
- proC (profilin III): acts upstream of or within, TAS PMID:15726806 | involved in, IEA
- vasP (vasodilator-stimulated phosphoprotein): involved in, IDA PMID:16675552

Genes annotated directly: involved in, IEA (4):
forD forF forB forE

Further genes annotated to more specific terms (2):
arpB forG

GO term: actin nucleation
The initial step in the formation of an actin filament, in which actin monomers combine to form a new filament. Nucleation is slow relative to the subsequent addition of more monomers to extend the filament.
Identifier: GO:0045010
Synonyms: actin filament nucleation
Parent terms: is a actin filament organization
Child terms with annotated genes: Arp2/3 complex-mediated actin nucleation (8); 'de novo' actin filament nucleation (7)
